# Trimipramine

Organism: Homo sapiens
Source: Harmonizome dataset HMDB Metabolites of Enzymes
Set type: metabolite
Association: protein-metabolite associations by manual literature curation
Measurement: association by literature curation

A dibenzoazepine that is 10,11-dihydro-5H-dibenzo[b,f]azepine substituted by a 3-(dimethylamino)-2-methylpropyl group at the nitrogen atom. It is used as an antidepressant. (Chemical Entities of Biological Interest Ontology, CHEBI_9738)

Genes (16):
- HTR2A (5-hydroxytryptamine receptor 2A)
- ADRA2B (adrenoceptor alpha 2B)
- CYP2C9 (cytochrome P450 family 2 subfamily C member 9)
- SLC6A4 (solute carrier family 6 member 4)
- SLC6A3 (solute carrier family 6 member 3)
- ABCB1 (ATP binding cassette subfamily B member 1)
- CYP3A4 (cytochrome P450 family 3 subfamily A member 4)
- ADRA1A (adrenoceptor alpha 1A)
- ADRA1B (adrenoceptor alpha 1B)
- HRH1 (histamine receptor H1)
- CYP2C19 (cytochrome P450 family 2 subfamily C member 19)
- HTR1A (5-hydroxytryptamine receptor 1A)
- SLC6A2 (solute carrier family 6 member 2)
- CYP2D6 (cytochrome P450 family 2 subfamily D member 6 (gene/pseudogene))
- DRD2 (dopamine receptor D2)
- DRD1 (dopamine receptor D1)

Link: http://www.hmdb.ca/metabolites/HMDB14864
